Pathway: BMP Signalling Pathway
Species: Homo sapiens
Database: HumanCyc, ConsensusPathDB

Genes (21):
- ACVR2A (activin A receptor type 2A)
- ACVR2B (activin A receptor type 2B)
- BMP2 (bone morphogenetic protein 2)
- BMPR1A (bone morphogenetic protein receptor type 1A)
- BMPR1B (bone morphogenetic protein receptor type 1B)
- BMPR2 (bone morphogenetic protein receptor type 2)
- CER1 (cerberus 1, DAN family BMP antagonist)
- CHRDL1 (chordin like 1)
- FSTL1 (follistatin like 1)
- GREM2 (gremlin 2, DAN family BMP antagonist)
- SKI (SKI proto-oncogene)
- SMAD1 (SMAD family member 1)
- SMAD4 (SMAD family member 4)
- SMAD5 (SMAD family member 5)
- SMAD6 (SMAD family member 6)
- SMAD7 (SMAD family member 7)
- SMAD9 (SMAD family member 9)
- SMURF2 (SMAD specific E3 ubiquitin protein ligase 2)
- UBE2D1 (ubiquitin conjugating enzyme E2 D1)
- UBE2D3 (ubiquitin conjugating enzyme E2 D3)
- ZFYVE16 (zinc finger FYVE-type containing 16)
